Compound: beta-Ccp
Species: Homo sapiens
Database: DSigDB
Evidence: ChEMBL activity

Targets (1):
- SMN1; SMN2: Potency 28183.8 nM
